Gene list: receptor metabolic process (GO:0043112)
Species: Caenorhabditis elegans
Database: WormEnrichr library GO Biological Process AutoRIF Predicted zscore
Set type: genes predicted for the term from their co-expression with genes already linked to it

Genes (200):
aat-5, abts-3, acy-1, aex-3, aex-6, amt-3, arcp-1, arrd-17, arrd-6, avr-14, bug-1, C03H5.6, C26D10.6, C29H12.6, cab-1, cah-2, cah-6, cal-4, camt-1, ccb-1, cdka-1, cest-19, cha-1, che-12, che-7,
ckk-1, ckr-2, clh-2, clip-1, cmk-1, cpna-5, daf-5, dgk-1, dgk-3, dgk-5, DH11.5, dmsr-1, dmsr-8, dop-2, dop-5, dyc-1, dyn-1, eat-4, egl-19, egl-2, egl-21, egl-8, exp-2, F10E7.9, F19C6.3,
F20D6.8, F21D12.3, F28E10.1, F32B5.7, F54E4.3, F54G2.1, flp-1, flp-9, fmil-1, frm-3, frm-8, gar-2, gbb-1, gbb-2, glb-24, glb-25, glc-3, gpa-7, gpcp-1, H01G02.3, H10E21.5, hif-1, hlh-30, ida-1, ilcr-1,
inx-1, jip-1, jnk-1, jph-1, K05F1.6, kcnl-1, kin-1, kin-2, kin-29, kvs-3, lec-3, lev-10, lgc-39, lgc-56, lge-1, lim-9, lin-14, M03C11.1, madd-4, marc-5, mec-1, mfsd-6, mgl-3, mpz-1, nanp-1,
nca-2, ncx-4, ndrr-2, nep-11, nep-21, nep-26, nfki-1, nhr-1, nhr-40, nlp-13, nlp-14, nlp-18, nlp-8, npr-2, npr-3, npr-7, nrsn-1, nrx-1, nssp-60, nssp-70, olrn-1, pde-1, pde-3, pde-4, pdf-1,
pdfr-1, pghm-1, pitp-1, plc-1, pll-1, prhg-1, ptl-1, ptp-3, qui-1, rab-3, rbf-1, rga-6, rgs-6, rhgf-1, rimb-1, rpy-1, sad-1, sbt-1, seb-3, sem-4, shl-1, sipa-1, slo-1, sng-1, snt-1,
snt-3, snt-4, sol-1, srsy-2, ssr-2, sue-1, sul-2, syd-1, T12A7.2, T13H5.1, T28D6.4, T28D6.5, tag-180, tax-6, tbc-16, tmc-1, tom-1, tpa-1, trk-1, trp-2, twk-17, twk-2, tyra-3, ubc-17, unc-1,
unc-10, unc-103, unc-104, unc-13, unc-14, unc-17, unc-18, unc-2, unc-36, unc-41, unc-43, unc-58, unc-64, unc-7, unc-73, unc-77, unc-79, unc-80, unc-9, VM106R.1, W05H12.1, Y54G2A.26, ZC581.9, zig-5, ZK265.7
